Structure: larval olfactory receptor neuron Or33b/Or47a
Species: Drosophila melanogaster
Database: Alliance of Genome Resources curated wild-type expression
Description: Larval olfactory receptor neuron (ORN) that expresses Or33b and Or47a and outputs to larval uniglomerular projection neuron 33b/47a in glomerulus 33b/47a.
Identifier: FBbt:00100424
Synonyms: larval odorant receptor neuron Or33b; larval odorant receptor neuron Or33b/Or47a; larval olfactory sensory neuron Or33b; larval olfactory sensory neuron Or33b/Or47a; larval ORN Or33b; larval ORN Or33b/Or47a
Parent terms: is a olfactory receptor neuron of dorsal organ

Genes expressed here (2):
- Or33b (Odorant receptor 33b): (larval stage, in situ reporter) PMID:19502424
- Or47a (Odorant receptor 47a): (larval stage, in situ reporter) PMID:19502424
